miRNA-mediated gene silencing (GO:0035195)
Mus musculus, miEAA, GO Annotations indirect mature

microRNAs (80):
- mmu-miR-15a-5p
- mmu-miR-190a-5p
- mmu-miR-9-5p
- mmu-miR-466e-3p
- mmu-miR-17-5p
- mmu-miR-669j
- mmu-miR-19b-3p
- mmu-miR-139-5p
- mmu-miR-129-5p
- mmu-miR-10b-5p
- mmu-miR-3082-5p
- mmu-miR-1958
- mmu-miR-30c-1-3p
- mmu-miR-709
- mmu-miR-467g
- mmu-miR-30c-5p
- mmu-miR-1195
- mmu-miR-136-5p
- mmu-miR-125b-5p
- mmu-miR-339-5p
- mmu-miR-448-3p
- mmu-miR-5101
- mmu-miR-1b-5p
- mmu-miR-1927
- mmu-miR-5135
- mmu-miR-30b-3p
- mmu-miR-425-5p
- mmu-miR-692
- mmu-miR-133b-3p
- mmu-miR-466f-3p
- mmu-miR-329-3p
- mmu-let-7b-5p
- mmu-miR-669k-3p
- mmu-miR-495-3p
- mmu-miR-467f
- mmu-miR-30b-5p
- mmu-miR-546
- mmu-miR-466o-3p
- mmu-miR-291b-3p
- mmu-miR-5116
- mmu-miR-10a-5p
- mmu-miR-466d-3p
- mmu-miR-669h-3p
- mmu-miR-876-5p
- mmu-miR-466c-3p
- mmu-miR-466m-3p
- mmu-miR-759
- mmu-miR-362-3p
- mmu-miR-466p-3p
- mmu-miR-669i
- mmu-miR-122-5p
- mmu-miR-384-5p
- mmu-miR-3471
- mmu-miR-7b-5p
- mmu-miR-466n-3p
- mmu-miR-30a-5p
- mmu-miR-448-5p
- mmu-miR-654-3p
- mmu-miR-3103-3p
- mmu-miR-133a-3p
- mmu-miR-124-3p
- mmu-miR-30e-5p
- mmu-miR-298-5p
- mmu-miR-1199-5p
- mmu-miR-1192
- mmu-miR-30a-3p
- mmu-miR-3089-5p
- mmu-miR-190b-5p
- mmu-miR-26a-5p
- mmu-miR-466a-3p
- mmu-miR-1843a-5p
- mmu-miR-466b-3p
- mmu-miR-30d-5p
- mmu-miR-690
- mmu-miR-297b-3p
- mmu-miR-149-5p
- mmu-miR-665-3p
- mmu-miR-804
- mmu-miR-34b-5p
- mmu-miR-706
